intestinal bulb primordium
Danio rerio, ZFIN single-gene phenotypes, by affected structure or process

Portion of the intestinal rod that loops to left between 26-30hpf and gives rise to the intestinal bulb and liver and anterior pancreatic primordium.  The endoderm at this stage is a compact mass of cells with little to no polarization.

Identifier: ZFA:0005738
Parent terms: is a anatomical entity; is a portion of tissue
Aspect: zebrafish anatomy

Genes whose perturbation gives this phenotype (8):
- efnb1 (ephrin B1): (decreased curvature) WT + MO2-efnb1 + MO3-efnb1 ZDB-PUB-161110-11; (decreased curvature) zf106Tg + MO2-efnb1 + MO3-efnb1 ZDB-PUB-161110-11
- ephb3b (eph receptor B3b): (decreased curvature) WT + MO1-ephb3b + MO2-ephb3b ZDB-PUB-161110-11; (decreased curvature) zf106Tg + MO1-ephb3b + MO2-ephb3b ZDB-PUB-161110-11
- hhex (hematopoietically expressed homeobox): (spatial pattern) hhex<zju16/zju16> ZDB-PUB-181115-13; (absent) hhex<zju16/zju16> ZDB-PUB-181115-13; (absent) hhex<s721/s721> ZDB-PUB-191108-32
- hnf1ba (HNF1 homeobox Ba): (posterior region mislocalised) hnf1ba<hi548Tg/hi548Tg> ZDB-PUB-011214-8; (increased distribution) hnf1ba<hi548Tg/hi548Tg> ZDB-PUB-011214-8
- lamb1a (laminin subunit beta 1a): (bilateral symmetry) lamb1a<s804/s804> ZDB-PUB-130709-51; (bilateral symmetry) lamb1a<s804/s804>; s854Tg ZDB-PUB-130709-51
- meis3 (myeloid ecotropic viral integration site 3): (anatomical region absent) ba2Tg + MO1-meis3 ZDB-PUB-150912-13; (decreased amount) AB + MO1-meis3 ZDB-PUB-150912-13
- noto (notochord homeobox): (bilateral symmetry) noto<n1/n1> (AB) ZDB-PUB-990607-10
- tdgf1 (teratocarcinoma-derived growth factor 1): (bilateral symmetry) tdgf1<m134/m134> (AB) ZDB-PUB-990607-10
